# Persistent Polyclonal B-Cell Lymphocytosis

Organism: Homo sapiens
Source: Rat Genome Database disease ontology annotations
Evidence codes: IAGP association of genotype and phenotype

Genes annotated directly (1):
- CARD11 (caspase recruitment domain family member 11): IAGP PMID:23129749

Identifier: DOID:9000756
Synonyms: PPBL
Parent terms: is a Lymphocytosis
Child terms with annotated genes: B-CELL EXPANSION WITH NFKB AND T-CELL ANERGY (1)
